CBR3-AS1
Homo sapiens, Enrichr library lncHUB lncRNA Co-Expression

Set type: genes whose expression correlates most with the named gene across public RNA-seq samples
Resource: https://amp.pharm.mssm.edu/lnchub/

Genes (100):
- ADRB1 (adrenoceptor beta 1)
- AGTRAP (angiotensin II receptor associated protein)
- ANO7 (anoctamin 7)
- AP2S1 (adaptor related protein complex 2 subunit sigma 1)
- APRT (adenine phosphoribosyltransferase)
- ATP6V1G1 (ATPase H+ transporting V1 subunit G1)
- BAIAP2 (BAR/IMD domain containing adaptor protein 2)
- BTBD6 (BTB domain containing 6)
- C19orf48P (chromosome 19 open reading frame 48, pseudogene)
- C1orf56 (chromosome 1 open reading frame 56)
- CBR1 (carbonyl reductase 1)
- CBR3 (carbonyl reductase 3)
- CENPN (centromere protein N)
- CENPX (centromere protein X)
- CERS4 (ceramide synthase 4)
- CHRNA2 (cholinergic receptor nicotinic alpha 2 subunit)
- COX16 (cytochrome c oxidase assembly factor COX16)
- CPNE4 (copine 4)
- CREB3L4 (cAMP responsive element binding protein 3 like 4)
- CTNNBIP1 (catenin beta interacting protein 1)
- DHRS7 (dehydrogenase/reductase 7)
- DOP1B (DOP1 leucine zipper like protein B)
- DTNB (dystrobrevin beta)
- EDF1 (endothelial differentiation related factor 1)
- EIF2B4 (eukaryotic translation initiation factor 2B subunit delta)
- FAAH (fatty acid amide hydrolase)
- FAM110A (family with sequence similarity 110 member A)
- FAM174B (family with sequence similarity 174 member B)
- FAM3B (FAM3 metabolism regulating signaling molecule B)
- GRHL2 (grainyhead like transcription factor 2)
- H2AC19 (H2A clustered histone 19)
- H2AJ (H2A.J histone)
- HEBP2 (heme binding protein 2)
- HLCS (holocarboxylase synthetase)
- HMG20B (high mobility group 20B)
- HOXB13 (homeobox B13)
- HRAS (HRas proto-oncogene, GTPase)
- HYPK (huntingtin interacting protein K)
- JMJD7 (jumonji domain containing 7)
- KLK3 (kallikrein related peptidase 3)
- KLK4 (kallikrein related peptidase 4)
- KMT5A (lysine methyltransferase 5A)
- LENG9 (leukocyte receptor cluster member 9)
- LRRC26 (leucine rich repeat containing 26)
- LYSET (lysosomal enzyme trafficking factor)
- MESP1 (mesoderm posterior bHLH transcription factor 1)
- MMACHC (metabolism of cobalamin associated C)
- MRPL17 (mitochondrial ribosomal protein L17)
- MRPL41 (mitochondrial ribosomal protein L41)
- NANS (N-acetylneuraminate synthase)
- NKX3-1 (NK3 homeobox 1)
- NMRAL1 (NmrA like redox sensor 1)
- NSMCE1 (NSE1 component of SMC5/6 complex)
- NUDT8 (nudix hydrolase 8)
- OAZ3 (ornithine decarboxylase antizyme 3)
- PACSIN3 (protein kinase C and casein kinase substrate in neurons 3)
- PGD (phosphogluconate dehydrogenase)
- PHLDB3 (pleckstrin homology like domain family B member 3)
- PICK1 (protein interacting with PRKCA 1)
- PNPLA7 (patatin like domain 7, lysophospholipase)
- PPCDC (phosphopantothenoylcysteine decarboxylase)
- PRAC1 (PRAC1 small nuclear protein)
- PRAC2 (PRAC2 small nuclear protein)
- PSMG4 (proteasome assembly chaperone 4)
- PYM1 (PYM1 exon junction complex associated factor)
- RAB3D (RAB3D, member RAS oncogene family)
- RABEP2 (rabaptin, RAB GTPase binding effector protein 2)
- RRP1 (ribosomal RNA processing 1)
- SERF2 (small EDRK-rich factor 2)
- SGSM3 (small G protein signaling modulator 3)
- SLC45A3 (solute carrier family 45 member 3)
- SPDEF (SAM pointed domain containing ETS transcription factor)
- SS18L2 (SS18 like 2)
- SSNA1 (SS nuclear autoantigen 1)
- STEAP1 (STEAP family member 1)
- STEAP2 (STEAP2 metalloreductase)
- STX19 (syntaxin 19)
- STYK1 (STY kinase 1)
- SURF2 (surfeit 2)
- SWI5 (SWI5 homologous recombination repair protein)
- SYTL1 (synaptotagmin like 1)
- TALDO1 (transaldolase 1)
- TESK2 (testis associated actin remodelling kinase 2)
- TFPT (TCF3 fusion partner)
- TMED3 (transmembrane p24 trafficking protein 3)
- TMEM134 (transmembrane protein 134)
- TMEM210 (transmembrane protein 210)
- TMEM268 (transmembrane protein 268)
- TMEM79 (transmembrane protein 79)
- TMPRSS2 (transmembrane serine protease 2)
- TOP6BL (TOP6B like initiator of meiotic double strand breaks)
- TREX1 (three prime repair exonuclease 1)
- TRPM4 (transient receptor potential cation channel subfamily M member 4)
- TRPV6 (transient receptor potential cation channel subfamily V member 6)
- TXN (thioredoxin)
- UQCC3 (ubiquinol-cytochrome c reductase complex assembly factor 3)
- YIPF1 (Yip1 domain family member 1)
- ZMYND19 (zinc finger MYND-type containing 19)
- ZNF350 (zinc finger protein 350)
- ZNF613 (zinc finger protein 613)
